# all-trans-retinol 13,14-reductase activity

Organism: Homo sapiens
Source: Gene Ontology annotations
Aspect: molecular function
Evidence codes: IBA biological aspect of ancestor; IEA electronic annotation; ISS sequence or structural similarity

Catalysis of the reaction: all-trans-13,14-dihydroretinol + A = all-trans-retinol + AH(2). Note that this reaction has only been observed to occur in the opposite direction.

Genes annotated directly (1):
- RETSAT (retinol saturase): enables, IEA; ISS; IBA; ISS PMID:15358783

Identifier: GO:0051786
Synonyms: (13,14)-all-trans-retinol saturase activity; all-trans-13,14-dihydroretinol:acceptor 13,14-oxidoreductase activity; all-trans-retinol:all-trans-13,14-dihydroretinol saturase activity
Parent terms: is a oxidoreductase activity, acting on the CH-CH group of donors
